# somatic hypermutation of immunoglobulin genes

Organism: Danio rerio
Source: Gene Ontology annotations
Aspect: biological process
Evidence codes: ISS sequence or structural similarity

Mutations occurring somatically that result in amino acid changes in the rearranged V regions of immunoglobulins.

Genes annotated directly (1):
- samhd1a (SAM domain and HD domain 1a): involved in, ISS

Identifier: GO:0016446
Synonyms: somatic hypermutation of antibody genes
Parent terms: is a somatic diversification of immune receptors via somatic mutation; is a somatic diversification of immunoglobulins
